# CAR-T cell, Bone marrow

Organism: Homo sapiens
Source: CellMarker 2.0
Tissue: Bone marrow
Condition: normal

Marker genes (1):
- CD19 (CD19 molecule): experiment (PMID 32161403)

Papers: Multiplexed single-cell morphometry for hematopathology diagnostics. Nature medicine 2020 (PMID 32161403)
